NIFK (Homo sapiens): relations recorded in curated interaction databases

NIFK interacts with AATF (BioGRID) [PMID 34079125]; ABT1 (BioGRID) [PMID 33961781]; ACE2 (BioGRID) [PMID 36057605]; ADAR (BioGRID) [PMID 34079125]; ADARB1 (BioGRID) [PMID 24778252]; AFF4 (BioGRID) [PMID 34079125]; ANKRD11 (BioGRID) [PMID 34079125]; ANLN (BioGRID) [PMID 31586073]; ANP32E (BioGRID) [PMID 34079125]; APEX1 (BioGRID) [PMID 28986522]; ARGLU1 (IntAct/BioGRID) [PMID 26186194, 28514442]; ATAD5 (BioGRID) [PMID 34079125]; ATP2A2 (BioGRID) [PMID 34079125]; BASP1 (BioGRID) [PMID 35831314]; BBX (IntAct/BioGRID) [PMID 26186194, 28514442, 33961781]; BET1 (IntAct/BioGRID) [PMID 29568061]; BIRC3 (BioGRID) [PMID 30948266]; BLM (BioGRID) [PMID 34079125]; BMS1 (BioGRID) [PMID 26186194, 34079125]; BRD2 (BioGRID) [PMID 31753913, 34079125]; BRD3 (BioGRID) [PMID 30554943, 34079125]; BRD4 (BioGRID) [PMID 30554943, 32416067]; BRD7 (BioGRID) [PMID 30940648]; BRIX1 (IntAct/BioGRID) [PMID 26186194, 26344197, 28514442]; BUD13 (IntAct/BioGRID) [PMID 26186194, 28514442, 34079125].
NIFK interacts with C18orf21 (BioGRID) [PMID 34079125]; C1orf35 (BioGRID) [PMID 33961781, 34079125]; CAND1 (IntAct/BioGRID) [PMID 21145461]; CAVIN1 (BioGRID) [PMID 35831314]; CBX8 (IntAct/BioGRID) [PMID 21282530]; CCDC137 (BioGRID) [PMID 33961781]; CCDC59 (BioGRID) [PMID 33961781, 34079125]; CCDC68 (IntAct/BioGRID) [PMID 30021884]; CCDC86 (BioGRID) [PMID 33961781]; CCNF (BioGRID) [PMID 33729478]; CDC14B (IntAct/BioGRID) [PMID 27880917]; CDK1 (BIND) [PMID 16244663]; CDK19 (BioGRID) [PMID 22939629]; CEBPZ (BioGRID) [PMID 34079125]; CENPC (IntAct/BioGRID) [PMID 26186194, 28514442, 33961781, 34079125]; CENPI (IntAct/BioGRID) [PMID 28514442]; CENPN (IntAct/BioGRID) [PMID 26186194, 28514442, 33961781]; CHCHD1 (BioGRID) [PMID 32877691]; CHD3 (BioGRID) [PMID 28977666]; CHD4 (BioGRID) [PMID 28977666]; CHMP4C (BioGRID) [PMID 31586073]; CIT (BioGRID) [PMID 31586073]; CNBP (BioGRID) [PMID 33961781]; COIL (BioGRID) [PMID 34079125]; COX8A (BioGRID) [PMID 34079125].
NIFK interacts with CSNK2A1 (IntAct/BioGRID) [PMID 27705803, 33961781]; CSNK2A2 (IntAct/BioGRID) [PMID 23455922, 27705803, 32707033]; CSNK2B (BioGRID) [PMID 33961781]; CTCF (BioGRID) [PMID 33961781]; CUL3 (IntAct/BioGRID) [PMID 21145461]; CUL7 (BioGRID) [PMID 24711643]; DCAF8 (BioGRID) [PMID 35831314]; DCPS (BioGRID) [PMID 29478914]; DDRGK1 (BioGRID) [PMID 32807901]; DDX10 (BioGRID) [PMID 34079125]; DDX18 (BioGRID) [PMID 26344197, 33961781, 34079125]; DDX21 (IntAct/BioGRID) [PMID 28514442, 33961781, 34079125]; DDX23 (BioGRID) [PMID 34079125]; DDX24 (IntAct/BioGRID) [PMID 26186194, 26344197, 28514442, 33961781, 34079125, 35864588]; DDX27 (BioGRID) [PMID 26186194, 26344197, 34079125]; DDX28 (BioGRID) [PMID 32877691]; DDX31 (IntAct/BioGRID) [PMID 26186194, 28514442, 34079125]; DDX49 (BioGRID) [PMID 34079125]; DDX5 (BioGRID) [PMID 34079125]; DDX50 (BioGRID) [PMID 33961781, 34079125]; DDX52 (BioGRID) [PMID 34079125]; DDX54 (IntAct/BioGRID) [PMID 26186194, 28514442, 33961781, 34079125]; DDX55 (BioGRID) [PMID 34079125]; DDX56 (BioGRID) [PMID 34079125]; DGCR8 (IntAct/BioGRID) [PMID 28514442, 33961781].
NIFK interacts with DHX33 (BioGRID) [PMID 34079125]; DHX37 (BioGRID) [PMID 26186194, 34079125]; DKC1 (BioGRID) [PMID 26344197, 33961781, 34079125]; DNAJB6 (BioGRID) [PMID 33957083]; DNAJC8 (BioGRID) [PMID 34079125]; DNAJC9 (BioGRID) [PMID 33957083]; DNTTIP2 (IntAct/BioGRID) [PMID 26186194, 28514442, 34079125]; E2F4 (BioGRID) [PMID 35253629]; EBNA1BP2 (BioGRID) [PMID 26344197, 34079125]; ECT2 (BioGRID) [PMID 31586073]; EED (BioGRID) [PMID 24457600]; EEF1A1 (BioGRID) [PMID 22939629]; EFTUD2 (BioGRID) [PMID 28515276]; EIF2AK2 (IntAct/BioGRID) [PMID 32707033]; ELOA (BioGRID) [PMID 34079125]; ESF1 (BioGRID) [PMID 34079125]; ESR1 (IntAct/BioGRID) [PMID 31527615]; ESR2 (BioGRID) [PMID 29509190]; EXOSC10 (BioGRID) [PMID 29395067, 34079125]; EXOSC9 (BioGRID) [PMID 34079125]; EZH2 (BioGRID) [PMID 27634302]; FAM32A (BioGRID) [PMID 34079125]; FBL (IntAct/BioGRID) [PMID 22939629, 26344197, 29568061, 34079125]; FBXW7 (BioGRID) [PMID 33658012]; FGFBP1 (BioGRID) [PMID 33961781].
NIFK interacts with FGFR3 (IntAct/BioGRID) [PMID 35384245]; FTSJ3 (BioGRID) [PMID 22939629, 26186194, 26344197, 34079125]; FZR1 (BioGRID) [PMID 33306668]; GABARAP (IntAct) [PMID 20562859]; GADD45GIP1 (BioGRID) [PMID 26186194]; GNL2 (IntAct/BioGRID) [PMID 26186194, 28514442, 33961781, 34079125]; GNL3 (BioGRID) [PMID 22939629, 34079125]; GNL3L (BioGRID) [PMID 34079125]; GPATCH4 (BioGRID) [PMID 33961781, 34079125]; GRB10 (IntAct/BioGRID) [PMID 31980649]; GRSF1 (BioGRID) [PMID 32877691]; GTF2F1 (BioGRID) [PMID 34079125]; GTPBP4 (IntAct/BioGRID) [PMID 26186194, 28514442, 34079125]; H1-1 (BioGRID) [PMID 26186194, 33961781]; H1-4 (BioGRID) [PMID 33961781]; H2AC11 (BioGRID) [PMID 33961781]; H2AC13 (BioGRID) [PMID 33961781]; H2AC15 (BioGRID) [PMID 33961781]; H2AC16 (BioGRID) [PMID 33961781]; H2AC17 (BioGRID) [PMID 33961781]; H2AC21 (BioGRID) [PMID 26186194]; H2BC10 (BioGRID) [PMID 34079125]; H2BC4 (BioGRID) [PMID 34079125]; H2BC6 (BioGRID) [PMID 34079125]; H2BC7 (BioGRID) [PMID 34079125].
NIFK interacts with H2BC8 (BioGRID) [PMID 34079125]; H4C1 (BioGRID) [PMID 30804502]; H4C11 (BioGRID) [PMID 30804502]; H4C12 (BioGRID) [PMID 30804502]; H4C13 (BioGRID) [PMID 30804502]; H4C14 (BioGRID) [PMID 30804502]; H4C15 (BioGRID) [PMID 30804502]; H4C16 (BioGRID) [PMID 30804502]; H4C2 (BioGRID) [PMID 30804502]; H4C3 (BioGRID) [PMID 30804502]; H4C4 (BioGRID) [PMID 30804502]; H4C5 (BioGRID) [PMID 30804502]; H4C6 (BioGRID) [PMID 30804502]; H4C8 (BioGRID) [PMID 30804502]; H4C9 (BioGRID) [PMID 30804502]; HABP4 (BioGRID) [PMID 28695742]; HDLBP (BioGRID) [PMID 36244648]; HEATR1 (BioGRID) [PMID 34079125]; HMGN2 (BioGRID) [PMID 34079125]; IFI16 (IntAct/BioGRID) [PMID 25665578, 25693804]; IK (BioGRID) [PMID 34079125]; ILF3 (BioGRID) [PMID 29395067, 34079125]; IMP3 (BioGRID) [PMID 26186194]; ITPR3 (BioGRID) [PMID 34079125]; JUN (IntAct) [PMID 25609649].
NIFK interacts with KBTBD6 (BioGRID) [PMID 33961781]; KBTBD7 (BioGRID) [PMID 33961781]; KDR (IntAct/BioGRID) [PMID 35384245]; KIF20A (BioGRID) [PMID 31586073]; KIF23 (BioGRID) [PMID 31586073]; KLF15 (IntAct/BioGRID) [PMID 35140242]; KLF6 (IntAct/BioGRID) [PMID 35140242]; KNOP1 (BioGRID) [PMID 33961781, 34079125]; KRI1 (BioGRID) [PMID 33961781, 34079125]; KRR1 (BioGRID) [PMID 26186194, 26344197, 33961781]; LARP1 (IntAct/BioGRID) [PMID 26186194, 28514442]; LARP1B (IntAct/BioGRID) [PMID 26186194, 28514442, 33961781]; LARP7 (BioGRID) [PMID 26186194, 29845934]; LAS1L (BioGRID) [PMID 34079125]; LENG8 (BioGRID) [PMID 34079125]; LEO1 (BioGRID) [PMID 34079125]; LHX1 (IntAct/BioGRID) [PMID 35140242]; LIN28A (IntAct/BioGRID) [PMID 33961781, 34816099]; LIN28B (BioGRID) [PMID 24778252, 26186194]; LTK (IntAct/BioGRID) [PMID 35384245]; LUC7L (BioGRID) [PMID 33961781]; LYAR (BioGRID) [PMID 33961781, 34079125]; MAFB (BioGRID) [PMID 31822558]; MAGEB2 (BioGRID) [PMID 33961781]; MAK16 (BioGRID) [PMID 33961781].
NIFK interacts with MAST1 (IntAct/BioGRID) [PMID 32707033]; MCM10 (BioGRID) [PMID 34079125]; MDN1 (BioGRID) [PMID 34079125]; MED4 (BioGRID) [PMID 22939629]; MEN1 (BioGRID) [PMID 35850772]; MEPCE (BioGRID) [PMID 29845934, 34079125]; MERTK (IntAct/BioGRID) [PMID 35384245]; MFAP1 (BioGRID) [PMID 34079125]; MKI67 (IntAct/DIP/BioGRID/HPRD) [PMID 11342549, 14659764, 16244663, 26949251, 34079125]; MKRN2 (BioGRID) [PMID 26186194]; MNDA (IntAct/BioGRID) [PMID 25665578]; MORC2 (BioGRID) [PMID 34079125]; MPHOSPH10 (BioGRID) [PMID 33961781, 34079125]; MRPL35 (BioGRID) [PMID 33961781]; MRPL47 (BioGRID) [PMID 26186194]; MRPL48 (IntAct/BioGRID) [PMID 26186194, 28514442]; MRPS26 (BioGRID) [PMID 26186194]; MRRF (BioGRID) [PMID 32877691]; MRTO4 (BioGRID) [PMID 26344197]; MTG1 (BioGRID) [PMID 32877691]; MYBBP1A (BioGRID) [PMID 26186194, 33961781, 34079125]; MYC (BioGRID) [PMID 29467282, 35013218, 36424410]; MYCN (BioGRID) [PMID 35013218]; NAT10 (BioGRID) [PMID 34079125]; NCBP3 (IntAct/BioGRID) [PMID 26186194, 28514442, 34079125].
NIFK interacts with NCL (BioGRID) [PMID 34079125]; NEFH (IntAct/BioGRID) [PMID 30021884]; NEIL1 (BioGRID) [PMID 33961781]; NEPRO (BioGRID) [PMID 34079125]; NIP7 (BioGRID) [PMID 33961781]; NKRF (BioGRID) [PMID 26186194, 33961781, 34079125]; NLE1 (IntAct/BioGRID) [PMID 26186194, 28514442, 33961781, 37689310]; NMRAL1 (BioGRID) [PMID 31796584]; NOC2L (BioGRID) [PMID 26344197, 34079125]; NOC3L (BioGRID) [PMID 34079125]; NOC4L (IntAct/BioGRID) [PMID 26186194, 28514442]; NOL10 (BioGRID) [PMID 34079125]; NOL11 (BioGRID) [PMID 34079125]; NOL12 (BioGRID) [PMID 26186194, 33961781]; NOL8 (BioGRID) [PMID 34079125]; NOL9 (BioGRID) [PMID 34079125]; NOLC1 (BioGRID) [PMID 34079125]; NOM1 (BioGRID) [PMID 34079125]; NOP14 (BioGRID) [PMID 34079125]; NOP16 (BioGRID) [PMID 33961781]; NOP2 (BioGRID) [PMID 22939629, 26186194, 26344197, 34079125]; NOP53 (BioGRID) [PMID 33961781, 34079125]; NOP56 (BioGRID) [PMID 26344197, 34079125]; NOP58 (BioGRID) [PMID 22939629, 26344197, 34079125]; NOP9 (BioGRID) [PMID 26186194].
NIFK interacts with NPM1 (BioGRID) [PMID 26186194, 33961781, 34079125, 35271311]; NPM3 (BioGRID) [PMID 33961781, 35271311]; NR2C2 (BioGRID) [PMID 30463901]; NSA2 (BioGRID) [PMID 26344197]; NSD1 (BioGRID) [PMID 34079125]; NUP188 (BioGRID) [PMID 34079125]; NUP205 (BioGRID) [PMID 34079125]; NUP43 (BioGRID) [PMID 37689310]; NUP85 (BioGRID) [PMID 34079125]; NVL (BioGRID) [PMID 34079125]; OBSL1 (BioGRID) [PMID 24711643, 31343991]; OR5H8 (IntAct/BioGRID) [PMID 30021884]; PAK1IP1 (BioGRID) [PMID 26186194]; PARN (BioGRID) [PMID 34079125]; PDCD11 (BioGRID) [PMID 34079125]; PES1 (BioGRID) [PMID 26186194, 34079125]; PHAX (BioGRID) [PMID 26186194]; PHF3 (IntAct/BioGRID) [PMID 30021884]; PHF8 (BioGRID) [PMID 34079125]; PINX1 (BioGRID) [PMID 34079125]; PLEKHA4 (BioGRID) [PMID 31091453]; POLR1E (BioGRID) [PMID 34079125]; POLR1G (BioGRID) [PMID 34079125]; POP1 (IntAct/BioGRID) [PMID 26186194, 28514442, 33961781]; PPAN (IntAct/BioGRID) [PMID 26186194, 28514442, 34079125].
NIFK interacts with PPM1G (BioGRID) [PMID 34079125]; PPP1CA (IntAct) [PMID 19389623]; PPP1CC (BioGRID) [PMID 34079125]; PRC1 (BioGRID) [PMID 31586073]; PRKRA (BioGRID) [PMID 33961781]; PRNP (BioGRID) [PMID 36543142]; PRP4K (BioGRID) [PMID 26186194]; PRPF31 (BioGRID) [PMID 34079125]; PRR3 (IntAct/BioGRID) [PMID 26186194, 28514442, 33961781]; PSPC1 (BioGRID) [PMID 35271311]; PTCD3 (BioGRID) [PMID 26186194]; PTP4A1 (BioGRID) [PMID 27432908]; PUM3 (IntAct/BioGRID) [PMID 26186194, 26344197, 28514442, 33961781, 34079125]; RAB11A (IntAct/BioGRID) [PMID 29568061]; RADX (BioGRID) [PMID 34079125]; RAF1 (BioGRID) [PMID 36244648]; RANBP9 (BioGRID) [PMID 35833506]; RARA (BioGRID) [PMID 26186194, 33961781, 34079125, 35271311]; RBBP5 (BioGRID) [PMID 37689310]; RBBP6 (BioGRID) [PMID 26186194]; RBM19 (IntAct/BioGRID) [PMID 26186194, 28514442, 33961781, 34079125]; RBM28 (IntAct/BioGRID) [PMID 26186194, 26344197, 28514442, 33961781, 34079125]; RBM34 (IntAct/BioGRID) [PMID 28514442, 33961781, 34079125]; RBM39 (BioGRID) [PMID 28302793]; RBM4B (BioGRID) [PMID 33961781].
NIFK interacts with RBMX2 (BioGRID) [PMID 34079125]; RC3H1 (BioGRID) [PMID 30209976]; RC3H2 (BioGRID) [PMID 30209976]; RECQL4 (BioGRID) [PMID 29229926]; RECQL5 (BioGRID) [PMID 34079125]; REXO4 (BioGRID) [PMID 33961781, 34079125]; RFC1 (BioGRID) [PMID 26186194]; RIOK1 (BioGRID) [PMID 21081503]; RNF113A (BioGRID) [PMID 35819319]; RNF151 (BioGRID) [PMID 33961781]; RNF2 (BioGRID) [PMID 24457600]; RNF4 (BioGRID) [PMID 29180619]; ROR1 (IntAct/BioGRID) [PMID 35384245]; RP9 (BioGRID) [PMID 34079125]; RPF1 (IntAct/BioGRID) [PMID 26186194, 28514442, 33961781]; RPF2 (IntAct/BioGRID) [PMID 26186194, 26344197, 28514442, 33961781]; RPL10 (BioGRID) [PMID 33961781]; RPL10A (BioGRID) [PMID 33961781]; RPL11 (BioGRID) [PMID 22939629, 33961781]; RPL13 (BioGRID) [PMID 33961781]; RPL13A (BioGRID) [PMID 26186194]; RPL14 (BioGRID) [PMID 26186194, 33961781]; RPL15 (BioGRID) [PMID 22939629]; RPL17 (BioGRID) [PMID 33961781]; RPL18 (BioGRID) [PMID 22939629].
NIFK interacts with RPL18A (BioGRID) [PMID 22939629, 26344197, 33961781]; RPL19 (BioGRID) [PMID 22939629, 33961781]; RPL23 (BioGRID) [PMID 22939629]; RPL23A (BioGRID) [PMID 33961781]; RPL26L1 (IntAct/BioGRID) [PMID 26186194, 28514442, 33961781]; RPL28 (BioGRID) [PMID 33961781]; RPL3 (BioGRID) [PMID 33961781]; RPL30 (BioGRID) [PMID 22939629]; RPL31 (BioGRID) [PMID 22939629, 26344197, 33961781, 34079125]; RPL35 (BioGRID) [PMID 33961781]; RPL36AL (BioGRID) [PMID 33961781]; RPL37A (BioGRID) [PMID 26186194]; RPL4 (BioGRID) [PMID 22939629, 33961781]; RPL5 (BioGRID) [PMID 22939629, 34079125]; RPL7 (BioGRID) [PMID 22939629]; RPL7A (BioGRID) [PMID 33961781]; RPL7L1 (IntAct/BioGRID) [PMID 26186194, 28514442, 33961781]; RPL8 (BioGRID) [PMID 33961781]; RPLP0 (BioGRID) [PMID 33961781]; RPS10 (BioGRID) [PMID 33961781]; RPS15A (BioGRID) [PMID 22939629]; RPS16 (BioGRID) [PMID 35271311]; RPS19 (BioGRID) [PMID 33961781]; RPS2 (BioGRID) [PMID 22939629, 33961781]; RPS24 (BioGRID) [PMID 22939629, 34079125].
NIFK interacts with RPS3 (BioGRID) [PMID 22939629, 33961781]; RPS3A (IntAct/BioGRID) [PMID 26186194, 28514442]; RPS6 (IntAct/BioGRID) [PMID 22939629, 29568061, 33961781, 34079125]; RPS8 (IntAct/BioGRID) [PMID 22939629, 26186194, 28514442]; RPSA (BioGRID) [PMID 33961781]; RPSA2 (BioGRID) [PMID 33961781]; RRP1 (BioGRID) [PMID 35271311]; RRP12 (IntAct/BioGRID) [PMID 26344197, 28514442, 33961781, 34079125]; RRP15 (BioGRID) [PMID 26344197, 34079125]; RRP1B (IntAct/BioGRID) [PMID 20926688, 34079125]; RRP8 (IntAct/BioGRID) [PMID 26186194, 28514442, 34079125]; RRS1 (IntAct/BioGRID) [PMID 22939629, 26186194, 26344197, 28514442, 33961781, 34079125]; RSL1D1 (BioGRID) [PMID 26186194, 33961781, 34079125]; RTF1 (BioGRID) [PMID 34079125]; SCAF1 (IntAct/BioGRID) [PMID 26186194, 28514442, 33961781]; SDAD1 (BioGRID) [PMID 34079125]; SENP3 (BioGRID) [PMID 34079125]; SERBP1 (BioGRID) [PMID 28695742]; SET (BioGRID) [PMID 33961781, 34079125]; SIRT1 (BioGRID) [PMID 34079125]; SIRT6 (BioGRID) [PMID 34244565]; SIRT7 (BioGRID) [PMID 22586326]; SLX9 (BioGRID) [PMID 34079125]; SMURF1 (BioGRID) [PMID 34662580]; SNRNP40 (BioGRID) [PMID 37689310].
NIFK interacts with SNRNP70 (BioGRID) [PMID 29802200]; SNU13 (BioGRID) [PMID 22939629]; SPATS2L (BioGRID) [PMID 33961781]; SPTY2D1 (IntAct/BioGRID) [PMID 26186194, 28514442, 33961781, 34079125]; SREK1 (IntAct/BioGRID) [PMID 26186194, 28514442, 33961781]; SRFBP1 (BioGRID) [PMID 34079125]; SRP14 (BioGRID) [PMID 26344197, 33961781]; SRP68 (IntAct/BioGRID) [PMID 26186194, 28514442]; SRP72 (BioGRID) [PMID 26186194]; SRPK1 (IntAct/BioGRID) [PMID 32707033]; SRPK2 (IntAct/BioGRID) [PMID 32707033]; SRPK3 (IntAct/BioGRID) [PMID 32707033]; SRRM1 (IntAct/BioGRID) [PMID 26186194, 28514442, 33961781]; SRSF1 (BioGRID) [PMID 33961781]; SRSF5 (BioGRID) [PMID 33961781]; SRSF6 (BioGRID) [PMID 33961781]; SSB (BioGRID) [PMID 26344197]; STAU1 (BioGRID) [PMID 29395067, 36232890]; STAU2 (IntAct/BioGRID) [PMID 26186194, 28514442]; STEEP1 (BioGRID) [PMID 34079125]; SURF6 (BioGRID) [PMID 33961781, 34079125]; TAF1A (BioGRID) [PMID 26186194]; TAF1B (IntAct/BioGRID) [PMID 26186194, 28514442, 33961781]; TAF3 (BioGRID) [PMID 34079125]; TBL3 (BioGRID) [PMID 26344197].
NIFK interacts with TCOF1 (BioGRID) [PMID 34079125]; TENT4B (BioGRID) [PMID 26186194, 33961781]; TEX10 (BioGRID) [PMID 34079125]; TNIP1 (IntAct/BioGRID) [PMID 25416956]; TNPO3 (BioGRID) [PMID 34079125]; TOE1 (BioGRID) [PMID 26186194]; TOMM70 (IntAct) [PMID 36217030]; TOP2B (BioGRID) [PMID 34079125]; TOPORS (IntAct/BioGRID) [PMID 26186194, 28514442, 33961781]; TRIM28 (BioGRID) [PMID 32068487]; TRIM67 (BioGRID) [PMID 36215168]; TRMT1L (BioGRID) [PMID 34079125]; TTC1 (BioGRID) [PMID 33961781]; TTF1 (BioGRID) [PMID 26186194]; UBE2O (BioGRID) [PMID 36273042]; UBTF (BioGRID) [PMID 34079125]; UFL1 (BioGRID) [PMID 32807901]; UPF1 (IntAct/BioGRID) [PMID 26186194, 28514442, 33961781]; URB1 (BioGRID) [PMID 34079125]; URB2 (BioGRID) [PMID 34079125]; USP36 (BioGRID) [PMID 34079125]; USP9X (BioGRID) [PMID 34079125]; UTP14A (BioGRID) [PMID 34079125]; UTP18 (BioGRID) [PMID 26186194]; UTP20 (BioGRID) [PMID 34079125].
NIFK interacts with UTP3 (BioGRID) [PMID 33961781, 34079125]; VCP (BioGRID) [PMID 29540532]; WDR12 (IntAct/BioGRID) [PMID 26186194, 28514442]; WDR3 (BioGRID) [PMID 34079125]; WDR36 (BioGRID) [PMID 26344197, 34079125]; WDR43 (BioGRID) [PMID 34079125]; WWP2 (BioGRID) [PMID 31048545]; XPO1 (BioGRID) [PMID 34079125]; XRCC6 (BioGRID) [PMID 30585729]; XRN2 (BioGRID) [PMID 34079125]; YBX1 (BioGRID) [PMID 33961781]; YBX2 (IntAct/BioGRID) [PMID 26186194, 28514442, 33961781]; YTHDC1 (BioGRID) [PMID 34079125]; YTHDC2 (BioGRID) [PMID 26186194]; ZBTB11 (BioGRID) [PMID 26186194]; ZBTB2 (BioGRID) [PMID 33301849]; ZC3H10 (BioGRID) [PMID 33961781]; ZC3H18 (BioGRID) [PMID 34079125]; ZC3H3 (BioGRID) [PMID 33961781]; ZC3HAV1 (IntAct/BioGRID) [PMID 26186194, 28514442, 33961781]; ZCCHC3 (IntAct/BioGRID) [PMID 26186194, 28514442, 33961781]; ZCCHC9 (IntAct/BioGRID) [PMID 26186194, 28514442, 33961781]; ZCRB1 (IntAct/BioGRID) [PMID 28514442, 33961781]; ZDHHC17 (IntAct/BioGRID) [PMID 24705354]; ZMAT2 (BioGRID) [PMID 34079125].
NIFK interacts with ZNF106 (BioGRID) [PMID 34079125]; ZNF273 (BioGRID) [PMID 34079125]; ZNF330 (BioGRID) [PMID 34079125]; ZNF346 (BioGRID) [PMID 33961781]; ZNF384 (BioGRID) [PMID 34079125]; ZNF48 (IntAct/BioGRID) [PMID 26186194, 28514442]; ZNF512 (BioGRID) [PMID 33961781]; ZNF574 (IntAct/BioGRID) [PMID 26186194, 28514442, 33961781]; ZNF689 (IntAct/BioGRID) [PMID 26186194, 28514442, 33961781]; ZNF7 (IntAct/BioGRID) [PMID 26186194, 28514442, 33961781]; ZNF70 (IntAct/BioGRID) [PMID 26186194, 28514442, 33961781]; ZNF770 (IntAct/BioGRID) [PMID 26186194, 28514442, 33961781]; ZRANB1 (BioGRID) [PMID 35944360]; ZSCAN21 (BioGRID) [PMID 34079125].